phospholipid transport (GO:0015914)
Danio rerio, FishEnrichr library GO Biological Process 2018

Set type: genes annotated to a Gene Ontology biological process

Genes (33):
stard14, atp8b1, atp11a, atp11c, atp8b5a, zgc:162608, pctp, prelid1a, atp8b4, apoa4b, atp10d, apoea, apoa4a, si:dkey-7f3, si:dkey-211e20, stard7, prelid1b, mfsd2aa, apoa1b, atp8a1, si:dkeyp-110e4, atp8b3, osbpl5, prelid3a, atp10b,
atp8a2, mfsd2ab, prelid3b, apoeb, apoa1a, atp9b, atp8b2, atp10a
